Organism: Homo sapiens
Source: ChEA3 tissue library, all tissues
Content: genes co-expressed with the factor in samples of this tissue

Co-expressed genes (300):
DCUN1D1, PTBP2, MORF4L1, DZIP3, RO60, EIF4E, TRA2A, C6orf62, DCP2, MAPK1IP1L, TBL1XR1, WTAP, PPP1CB, ALG13, THUMPD1, BTF3L4, VTA1, SRSF10, CHD1, ZNF286A, PRPF40A, BAG4, DMRTC2, ZNF644, POLN,
ATRX, CDC42SE2, SKP1, CXADR, STK31, SRSF6, SRP9, DNAJA1, CLK1, AEBP2, DCAF4L1, EIF4EP1, NAA15, TRAPPC8, RP1-102G20.2, ARID2, EIF5, CSNK1A1, MIER1, CUL5, PSMC6, CALM2, SMC3, TLK1, DNAJA2,
SUGT1, HERC5, DDX5, CBR4, PCNP, SEPTIN7, CHORDC1, SYPL1, SPDYA, PCMTD2, ESCO2, SRSF3, SUMO1, RP4-635E18.9, TMEM41B, TOPORS, JMJD1C, ASF1A, ZNF141, PPP6R3, FGFR1OP2, TAX1BP1, SLC25A31, SLC39A10, RBBP4,
SNRPN, PAPOLA, DDHD1, HNRNPDL, SNIP1, TSPYL1, ZBTB43, YPEL5, C18orf63, ING3, ATOSA, RNMT, DDX10, TMEM33, ALG11, PDS5B, FIG4, HNRNPH1, SBNO1, ZNF451, PPIL4, LIN7C, SKIL, MATR3, ENAH,
C3orf49, SAR1A, IQCB1, WASF1, RP11-428G5.7, DDX4, N4BP2L2, PTK2, ANKRD12, ZIK1, ZNF680, N4BP2, ARMC8, LSM12, ANKRD10, PPP2R5C, TSPYL6, PSMD10, RAP2C, SYCP2, ZNF555, ZNF670, PRPF39, PTPN4, ZNF207,
UBA6, MLNR, MORF4L2, UBE4A, ESCO1, RP11-44F14.1, UBE2D3, JAKMIP2, RAB30, NEK1, TMEM50B, CCNC, PAFAH1B2, TIA1, MTF2, WNK3, CCDC82, SLC71A1, PRDM2, FAM117B, ASZ1, GNAI3, TRIM59, HBS1L, UBE2G1,
SINHCAF, PHIP, ALG10B, INO80D, RP11-460G11.2, MRPL42, TLCD5, UBE2W, ARRDC3, TPRXL, ZNF654, HDAC2, MAEL, STRN3, TMEM170A, NAE1, RIOK2, C5orf47, USP33, SLX4IP, PRDX3, CFL1P1, DBIL5P2, MEAF6, RNF138,
UNC13C, ZNF292, MED4, ZNG1B, MEIOC, HNRNPH2, SOX4, KIAA1586, GTF2E1, KDM5B, MRPL32, EIF2S3, POLI, TDRD5, PACRGL, RBM46, FKBP6, RP11-157L3.11, TOM1L1, CEP57, EIF4EP2, UBE2B, AASS, RP3-412A9.15, ZNF334,
METAP1, OBI1, GAN, CAPZA1, HFM1, RNF19A, RP5-1063M23.3, SMN2, PPP1R12A, AC004381.6, ZMYM2, MARCKS, SSBP2, BRWD1, MDM4, ORC3, RIF1, RP11-203I2.2, PAIP2, HELLS, OCLN, EPS15, KMT2E, PFN2, ADNP,
ARID4B, THOC1, FNBP1L, ZNF761, DOP1A, ZNF799, CNOT4, ZNF181, AP002962.1, KLHL28, USF3, ZNF250, PRIM2, ZNF518B, ZNF253, ETNK1, PHF8, CCDC172, ARHGAP12, RP11-82O19.2, CH17-258A22.4, USP3, BRD8, CCDC90B, PAIP1,
WRN, GGNBP1, ZNF121, YWHAQP6, CNOT7, RBBP5, WDR89, ZNF135, NOL8, KRR1, RP11-453N18.1, TMEM209, DAZL, STRC, PPIP5K2, ZFR, GTF3C3, ZNF814, CCDC150, RLF, ZFAND6, BLTP3B, CHP1, NR2C1, CNOT2,
STYX, LNPK, TBC1D23, CDK7, SUCLA2, CENPC, CEP57L1, ANP32E, PIAS1, RGS2, UBE2N, NUDT21, ZCCHC10, PTGES3, COX18, HENMT1, WDR48, PABPC1P11, PCM1, BARD1, TEX13D, YTHDF2, ZNF626, DNAJB9, RANBP17

Transcription factor: GPBP1 (GC-rich promoter binding protein 1)
